TG(22:0/18:4(6Z,9Z,12Z,15Z)/20:5(5Z,8Z,11Z,14Z,17Z))
Homo sapiens, Harmonizome dataset HMDB Metabolites of Enzymes

Link: http://www.hmdb.ca/metabolites/HMDB46877
Set type: metabolite
Association: protein-metabolite associations by manual literature curation
Measurement: association by literature curation

Genes (34):
- APOA1 (apolipoprotein A1)
- APOA4 (apolipoprotein A4)
- APOA5 (apolipoprotein A5)
- APOB (apolipoprotein B)
- APOC3 (apolipoprotein C3)
- APOE (apolipoprotein E)
- CD36 (CD36 molecule (CD36 blood group))
- CEL (carboxyl ester lipase)
- CES1 (carboxylesterase 1)
- CETP (cholesteryl ester transfer protein)
- CPT1A (carnitine palmitoyltransferase 1A)
- CPT1B (carnitine palmitoyltransferase 1B)
- CPT2 (carnitine palmitoyltransferase 2)
- DGAT1 (diacylglycerol O-acyltransferase 1)
- DGAT2 (diacylglycerol O-acyltransferase 2)
- LIPA (lipase A, lysosomal acid type)
- LIPC (lipase C, hepatic type)
- LIPE (lipase E, hormone sensitive type)
- LIPF (lipase F, gastric type)
- LIPG (lipase G, endothelial type)
- LPL (lipoprotein lipase)
- MGLL (monoglyceride lipase)
- MOGAT1 (monoacylglycerol O-acyltransferase 1)
- MOGAT2 (monoacylglycerol O-acyltransferase 2)
- MOGAT3 (monoacylglycerol O-acyltransferase 3)
- MTTP (microsomal triglyceride transfer protein)
- P4HB (prolyl 4-hydroxylase subunit beta)
- PLB1 (phospholipase B1)
- PNLIP (pancreatic lipase)
- PNLIPRP1 (pancreatic lipase related protein 1)
- PNLIPRP2 (pancreatic lipase related protein 2 (gene/pseudogene))
- PNPLA3 (patatin like domain 3, 1-acylglycerol-3-phosphate O-acyltransferase)
- PNPLA4 (patatin like domain 4, phospholipase and triacylglycerol lipase)
- SLC27A1 (solute carrier family 27 member 1)
